# Paraquat Lung

Organism: Homo sapiens
Source: Rat Genome Database disease ontology annotations
Evidence codes: EXP inferred from experiment; IEP expression pattern

Genes annotated directly (4):
- SMAD7 (SMAD family member 7): EXP from CTD PMID:23590892
- TGFB1 (transforming growth factor beta 1): IEP PMID:24535699
- SKIL (SKI like proto-oncogene): EXP from CTD PMID:23590892
- CCN4 (cellular communication network factor 4): EXP from CTD PMID:35387687

Identifier: DOID:9004018
Synonyms: Paraquat induced lung disease
Parent terms: is a pulmonary edema
